# absent lymphocyte

Organism: Mus musculus
Source: Mouse Genome Informatics, Mammalian Phenotype annotations of single-gene genotypes

absence of the cells involved in adaptive immune reactions of the body in most inflammatory and autoimmune diseases, including B cells, T cells and natural killer cells

Genes whose perturbation gives this phenotype (2):
- Bcl11a (BCL11 transcription factor A): Bcl11a<tm1Ngc>/Bcl11a<tm1Ngc> PMID:24591644
- Rag1 (recombination activating 1): Rag1<tm1(cre)Thr>/Rag1<tm1(cre)Thr> PMID:14645513

Identifier: MP:0000726
Synonyms: absence of lymphocyte
Parent terms: is a decreased lymphocyte cell number
